Phenylalanine metabolism
Caenorhabditis elegans, WormEnrichr library KEGG 2019

Set type: genes taking part in a curated pathway

Genes (11):
- acs-6 (fatty Acid CoA Synthetase family)
- basl-1 (Aromatic-L-amino-acid decarboxylase)
- C31H2.4 (Putative protein C31H2.4)
- got-1.2 (Aspartate aminotransferase, cytoplasmic)
- got-2.1 (Aspartate aminotransferase)
- got-2.2 (Aspartate aminotransferase)
- hdl-1 (putative aromatic-L-amino-acid decarboxylase)
- hpd-1 (4-hydroxyphenylpyruvate dioxygenase)
- mif-1 (L-dopachrome isomerase)
- pah-1 (Phenylalanine-4-hydroxylase)
- tatn-1 (Tyrosine aminotransferase)
